# neuron projection maintenance

Organism: Mus musculus
Source: Gene Ontology annotations
Aspect: biological process
Evidence codes: IBA biological aspect of ancestor; IDA direct assay; IEA electronic annotation; IGI genetic interaction; IMP mutant phenotype; ISO sequence orthology

The organization process that preserves a neuron projection in a stable functional or structural state. A neuron projection is a prolongation or process extending from a nerve cell, e.g. an axon or dendrite.

Genes annotated directly (11):
- Abcd2 (ATP-binding cassette, sub-family D member 2): involved in, IMP PMID:15489218; IEA
- Nmnat3 (nicotinamide nucleotide adenylyltransferase 3): involved in, IDA PMID:22425156
- Abcd1 (ATP-binding cassette, sub-family D member 1): involved in, IMP PMID:11875044; IMP PMID:15489218; IEA
- Nmnat2 (nicotinamide nucleotide adenylyltransferase 2): involved in, IDA PMID:22425156
- Dctn1 (dynactin 1): involved in, IEA; ISO
- Map1a (microtubule-associated protein 1 A): involved in, IMP (occurs in Purkinje cell; occurs in cerebellar cortex; occurs in axon initial segment) PMID:25788676
- Psen1 (presenilin 1): involved in, IEA; ISO
- Prnp (prion protein): involved in, IGI with App, Psen1 (occurs in serotonergic neuron; occurs in axon) PMID:20445063
- Ephb2 (Eph receptor B2): involved in, IDA PMID:11585923
- Kifbp (kinesin family binding protein): involved in, IBA
- Nmnat1 (nicotinamide nucleotide adenylyltransferase 1): involved in, IDA PMID:22425156

Genes annotated directly: involved in, ISO (6):
App, Ins1, Atp1a3, Ins2, Adcy10, Insr

Identifier: GO:1990535
Synonyms: neuron process maintenance; neuron protrusion maintenance; neuronal cell projection maintenance
Parent terms: is a neuron projection organization
